# PE(22:1(13Z)/18:3(9Z,12Z,15Z))

Organism: Homo sapiens
Source: Harmonizome dataset HMDB Metabolites of Enzymes
Set type: metabolite
Association: protein-metabolite associations by manual literature curation
Measurement: association by literature curation

Genes (42):
PLA2G12B, PLSCR3, PLA2G6, PLA2G4A, PLSCR5, PLA2G4B, CEPT1, PLD3, ABHD4, PLD4, PLD2, ATP8B4, PLA2G2D, PLA2G10, ATP8B2, PEMT, PLTP, PLA2G3, ATP8A1, PEBP4, PLD1, SELENOI, ATP9A, ATP11C, ATP11B,
PLA2G5, ATP8A2, PLSCR2, PLA2G1B, ATP11A, PLA2G2F, ATP10B, PLSCR4, PISD, ATP10A, PLA2G2E, ATP10D, PLSCR1, ATP8B3, NAPEPLD, PEBP1, ATP8B1

Link: http://www.hmdb.ca/metabolites/HMDB09524
